GO term: formate dehydrogenase (NAD+) activity
Species: Arabidopsis thaliana
Database: Gene Ontology annotations
Description: Catalysis of the reaction: formate + NAD+ = CO2 + NADH.
Identifier: GO:0008863
Parent terms: is a oxidoreductase activity, acting on CH or CH2 groups, NAD or NADP as acceptor
Aspect: molecular function
Evidence codes: EXP inferred from experiment; IBA biological aspect of ancestor; IEA electronic annotation

Genes annotated directly (1):
- FDH (formate dehydrogenase): enables, EXP PMID:11074273; IEA; IBA
